# histone H2B C-terminal K residue ubiquitin ligase activity

Organism: Bos taurus
Source: Gene Ontology annotations
Aspect: molecular function
Evidence codes: IEA electronic annotation

Catalysis of the transfer of a ubiquitin molecule to a histone 2B at the conserved C-terminal lysine (K) residue. The last K residue is at position 119 in fission yeast, 123 in budding yeast, and 120 in mammals.

Genes annotated directly (1):
- RNF20 (ring finger protein 20): enables, IEA

Identifier: GO:0140850
Synonyms: histone H2B conserved C-terminal lysine ubiquitin ligase activity; histone H2B-K120 ubiquitin ligase activity; histone H2BK120 ubiquitin ligase activity; histone ubiquitin ligase activity (H2B-K120 specific)
Parent terms: is a histone H2B ubiquitin ligase activity
